Organism: Homo sapiens
Source: miEAA, GO Annotations indirect mature

microRNAs (205):
hsa-miR-20b-5p, hsa-miR-520d-3p, hsa-miR-130b-3p, hsa-miR-302d-3p, hsa-miR-520a-3p, hsa-miR-122-5p, hsa-miR-450b-3p, hsa-miR-4539, hsa-miR-181b-3p, hsa-miR-4429, hsa-miR-638, hsa-miR-19a-3p, hsa-miR-520e-3p, hsa-miR-6088, hsa-miR-429, hsa-miR-3666, hsa-miR-4295, hsa-miR-17-5p, hsa-miR-4534, hsa-miR-4692, hsa-miR-8082, hsa-miR-548ap-5p, hsa-miR-142-3p, hsa-miR-548y, hsa-miR-548o-5p,
hsa-miR-519d-3p, hsa-miR-130a-3p, hsa-miR-194-5p, hsa-miR-4713-3p, hsa-miR-3135b, hsa-miR-6857-3p, hsa-miR-548i, hsa-miR-652-3p, hsa-miR-9-3p, hsa-miR-5187-3p, hsa-miR-106a-3p, hsa-miR-7-5p, hsa-miR-769-3p, hsa-miR-643, hsa-miR-3652, hsa-miR-548ba, hsa-miR-548d-5p, hsa-miR-1277-5p, hsa-miR-6514-5p, hsa-miR-200c-3p, hsa-miR-181d-5p, hsa-miR-212-3p, hsa-miR-5683, hsa-miR-619-5p, hsa-miR-4325,
hsa-miR-512-3p, hsa-miR-3618, hsa-miR-4709-5p, hsa-miR-4724-5p, hsa-miR-4708-5p, hsa-miR-548aq-5p, hsa-miR-5011-5p, hsa-miR-130b-5p, hsa-miR-7703, hsa-miR-1283, hsa-miR-6778-3p, hsa-miR-4252, hsa-miR-4513, hsa-miR-132-3p, hsa-miR-4514, hsa-miR-3124-3p, hsa-miR-4766-5p, hsa-miR-1185-2-3p, hsa-miR-511-5p, hsa-miR-3065-5p, hsa-miR-4722-3p, hsa-miR-548a-5p, hsa-miR-570-5p, hsa-miR-93-5p, hsa-miR-548n,
hsa-miR-4294, hsa-miR-20a-5p, hsa-miR-4309, hsa-miR-192-5p, hsa-miR-1185-1-3p, hsa-miR-4645-5p, hsa-miR-181b-5p, hsa-miR-642a-5p, hsa-miR-1304-3p, hsa-let-7f-2-3p, hsa-miR-320b, hsa-miR-186-3p, hsa-miR-302c-3p, hsa-miR-302e, hsa-miR-302b-3p, hsa-miR-548am-5p, hsa-miR-143-3p, hsa-miR-1289, hsa-miR-548ag, hsa-miR-367-3p, hsa-miR-320d, hsa-miR-3198, hsa-miR-4420, hsa-miR-6722-5p, hsa-miR-148b-3p,
hsa-miR-302a-3p, hsa-miR-8057, hsa-miR-222-3p, hsa-miR-146a-3p, hsa-miR-215-5p, hsa-let-7c-5p, hsa-miR-548as-5p, hsa-miR-2276-5p, hsa-miR-216b-5p, hsa-miR-4439, hsa-miR-363-3p, hsa-miR-129-5p, hsa-miR-4691-3p, hsa-miR-188-3p, hsa-miR-548ai, hsa-miR-375-3p, hsa-miR-320a-3p, hsa-miR-6875-3p, hsa-miR-4740-3p, hsa-miR-3120-5p, hsa-miR-4762-5p, hsa-miR-92a-3p, hsa-miR-100-5p, hsa-miR-587, hsa-miR-205-5p,
hsa-miR-6511a-5p, hsa-miR-320c, hsa-miR-6855-3p, hsa-miR-924, hsa-miR-3120-3p, hsa-miR-8055, hsa-miR-7158-3p, hsa-miR-373-3p, hsa-miR-3121-3p, hsa-miR-548ab, hsa-miR-106a-5p, hsa-miR-3136-5p, hsa-miR-6869-5p, hsa-miR-340-5p, hsa-miR-520c-3p, hsa-miR-6892-3p, hsa-miR-548h-5p, hsa-miR-8062, hsa-miR-181c-5p, hsa-miR-6852-3p, hsa-miR-548ae-5p, hsa-miR-7977, hsa-miR-181b-2-3p, hsa-miR-6890-3p, hsa-miR-125a-5p,
hsa-miR-4771, hsa-miR-548ad-5p, hsa-miR-4279, hsa-miR-372-3p, hsa-miR-3161, hsa-miR-19b-3p, hsa-miR-4424, hsa-miR-182-5p, hsa-miR-34c-3p, hsa-miR-1910-3p, hsa-miR-331-3p, hsa-miR-4753-3p, hsa-miR-526b-3p, hsa-miR-190a-3p, hsa-miR-6830-3p, hsa-miR-548ak, hsa-miR-4284, hsa-miR-301b-3p, hsa-miR-454-3p, hsa-miR-24-3p, hsa-miR-6727-3p, hsa-miR-4673, hsa-miR-548ay-5p, hsa-miR-431-5p, hsa-miR-4770,
hsa-miR-548j-5p, hsa-miR-6780a-3p, hsa-miR-548c-5p, hsa-miR-25-3p, hsa-miR-548bb-5p, hsa-miR-32-5p, hsa-miR-6747-3p, hsa-miR-504-3p, hsa-miR-4430, hsa-miR-6506-5p, hsa-miR-301a-3p, hsa-miR-106b-5p, hsa-miR-548b-5p, hsa-miR-1976, hsa-miR-3909, hsa-miR-520b-3p, hsa-miR-335-5p, hsa-miR-548au-5p, hsa-miR-92b-3p, hsa-miR-200b-3p, hsa-miR-181a-5p, hsa-miR-150-5p, hsa-miR-5571-5p, hsa-miR-484, hsa-miR-552-3p,
hsa-miR-4678, hsa-miR-137-3p, hsa-miR-559, hsa-miR-548ar-5p, hsa-miR-548w

microRNA set: Cul5-RING ubiquitin ligase complex (GO:0031466)
